IMMUNE REPONSE TO SMALLPOX (SECRETED IL-12P40)
Homo sapiens, Enrichr library GWAS Catalog 2025

Set type: genes mapped to variants associated with a trait
Resource: https://www.ebi.ac.uk/gwas

Genes (9):
ADORA2B GFRA3 ARHGAP10 PRR16 BCO2 KCND2 FKBP6 COL1A2 TRIM50
